Relations of Homo sapiens POLR2B in curated interaction databases, through Pathway Commons

POLR2B interacts with AAR2 (BioGRID) [PMID 28561026]; AIRE (BioGRID) [PMID 20085707]; AKAP1 (BioGRID) [PMID 34079125]; AMOTL1 (HPRD) [PMID 16055720]; ANAPC2 (BioGRID) [PMID 34079125]; APOBEC3B (BioGRID) [PMID 34004371]; ARHGAP24 (BioGRID) [PMID 36168627]; ARID1A (HPRD) [PMID 16055720]; ASB6 (IntAct/BioGRID) [PMID 28514442, 33961781]; ASH2L (BioGRID) [PMID 35831314]; ASNSD1 (BioGRID) [PMID 35271311]; ASXL1 (BioGRID) [PMID 32683582]; ATF1 (BioGRID) [PMID 29884807, 35271311]; ATG16L1 (BioGRID) [PMID 30196744]; ATP6V1B2 (BioGRID) [PMID 22939629]; BAG5 (BioGRID) [PMID 32850835]; BAP1 (BioGRID) [PMID 34591877, 35446349]; BARD1 (BioGRID) [PMID 22990118]; BCL2L14 (IntAct/BioGRID) [PMID 30833792]; BICD1 (BioGRID) [PMID 28718761]; BIRC3 (BioGRID) [PMID 30948266]; BRCA1 (HPRD) [PMID 10725406]; BRD1 (BioGRID) [PMID 31753913]; BRD2 (IntAct/BioGRID) [PMID 26496610]; BRD4 (BioGRID) [PMID 31239290, 32416067].
POLR2B interacts with BTF3 (BioGRID/HPRD) [PMID 2320128]; BTRC (BioGRID) [PMID 36199071]; C9orf78 (BioGRID) [PMID 35241646]; CAD (HPRD) [PMID 16055720]; CALM1 (BioGRID) [PMID 15840729]; CALM2 (BioGRID) [PMID 15840729]; CALM3 (BioGRID) [PMID 15840729]; CAND1 (IntAct/BioGRID) [PMID 21145461]; CCNC (BioGRID) [PMID 24981860]; CCNF (BioGRID) [PMID 33729478, 36114006]; CCNH (IntAct/BioGRID) [PMID 9334327, 33707221]; CDC34 (BioGRID) [PMID 29564676]; CDK19 (BioGRID) [PMID 24981860]; CDK20 (IntAct/BioGRID) [PMID 23602568]; CDK7 (IntAct/BioGRID) [PMID 9334327, 33707221]; CDK8 (BioGRID) [PMID 24981860]; CEP170P1 (IntAct/BioGRID) [PMID 26496610]; CFDP1 (HPRD) [PMID 16055720]; CFTR (IntAct) [PMID 36012204]; CHTF18 (HPRD) [PMID 16055720]; CIAO1 (BioGRID) [PMID 37689310]; CIC (BioGRID) [PMID 29844126]; CIT (BioGRID) [PMID 31586073]; CLEC16A (BioGRID) [PMID 36538041]; CLIP1 (BioGRID) [PMID 35831314].
POLR2B interacts with CPNE2 (IntAct/BioGRID) [PMID 28514442]; CPSF1 (HPRD) [PMID 16055720]; CPSF6 (BioGRID/HPRD) [PMID 16055720, 35271311]; CRCP (BioGRID) [PMID 24981860]; CRTAP (BioGRID) [PMID 35831314]; CTDP1 (BIND/IntAct/DIP/BioGRID/HPRD) [PMID 15670829, 18562274, 35271311, 35831314]; CTR9 (IntAct/BioGRID) [PMID 26496610]; CUL3 (IntAct/BioGRID) [PMID 21145461, 35563538]; CUL4A (BioGRID) [PMID 32235678]; CUL5 (IntAct/BioGRID) [PMID 21145461]; DCTN1 (BioGRID) [PMID 22939629]; DCTN4 (BioGRID) [PMID 28718761]; DDX3X (HPRD) [PMID 16055720]; DHFR2 (BioGRID) [PMID 34079125]; DHX15 (DIP) [PMID 18562274]; DHX30 (HPRD) [PMID 16055720]; DIAPH1 (HPRD) [PMID 16055720]; DNAAF10 (BioGRID) [PMID 24981860, 28561026, 35271311]; DNAJC7 (IntAct/BioGRID) [PMID 26496610, 33957083, 35271311]; EEF1A1 (BioGRID) [PMID 26344197]; EEFSEC (BioGRID) [PMID 26344197]; EGLN3 (BioGRID) [PMID 26972000]; EHMT2 (DIP) [PMID 27339988]; EIF6 (BioGRID) [PMID 34079125]; ELAVL1 (DIP) [PMID 27339988].
POLR2B interacts with ELOA (BioGRID) [PMID 16957778, 33298525]; ELOF1 (BioGRID) [PMID 34108663]; EPB41L2 (BioGRID) [PMID 35831314]; EPRS1 (HPRD) [PMID 16055720]; ERCC2 (IntAct/DIP) [PMID 27193682, 33707221]; ERCC3 (IntAct/DIP/BioGRID) [PMID 18562274, 27193682, 33707221, 35831314]; ERCC6 (BioGRID) [PMID 26030138, 32355176]; ESR1 (IntAct/BioGRID) [PMID 16957778, 31527615]; ESR2 (BioGRID) [PMID 29509190]; FAM168A (BioGRID) [PMID 33961781]; FANCD2 (BioGRID) [PMID 31180492]; FBXO6 (BioGRID) [PMID 22268729]; FBXW7 (BioGRID) [PMID 33658012]; FKBP5 (BioGRID) [PMID 35271311]; FLOT1 (BioGRID) [PMID 34079125]; FLT4 (IntAct/BioGRID) [PMID 35384245]; FUS (BioGRID) [PMID 29884807, 35271311]; FZR1 (BioGRID) [PMID 33306668]; G3BP1 (BioGRID) [PMID 26777405]; GLDC (BioGRID) [PMID 34244482]; GNB2 (BioGRID) [PMID 37689310]; GPN1 (BioGRID) [PMID 17643375, 24981860, 32985767, 33961781, 35271311]; GPN2 (IntAct/BioGRID) [PMID 26186194, 28514442, 33961781, 35271311]; GPN3 (IntAct/BioGRID) [PMID 28514442, 33961781, 35271311]; GRWD1 (BioGRID) [PMID 29991511].
POLR2B interacts with GSK3B (IntAct) [PMID 17353931]; GTF2A1 (IntAct/DIP) [PMID 27193682, 33707221]; GTF2A2 (IntAct/DIP) [PMID 27193682, 33707221]; GTF2B (IntAct/DIP/BioGRID) [PMID 18562274, 27193682, 33707221, 35271311]; GTF2E1 (IntAct/DIP/BioGRID) [PMID 27193682, 33707221, 35831314]; GTF2E2 (IntAct/DIP/BioGRID) [PMID 27193682, 33707221, 35831314]; GTF2F1 (IntAct/DIP/BioGRID) [PMID 17643375, 18562274, 27193682, 33707221, 35271311, 35831314]; GTF2F2 (IntAct/DIP/BioGRID) [PMID 17643375, 18562274, 26344197, 27193682, 33707221, 35271311 and 1 more]; GTF2H1 (IntAct/DIP) [PMID 18562274, 33707221]; GTF2H2 (IntAct/DIP) [PMID 27193682, 33707221]; GTF2H3 (IntAct/DIP) [PMID 27193682, 33707221]; GTF2H4 (IntAct/DIP) [PMID 27193682, 33707221]; GTF2H5 (IntAct/DIP) [PMID 27193682, 33707221]; GTF2IRD2B (BioGRID) [PMID 33961781]; H1-10 (BioGRID) [PMID 35831314]; H2BC21 (BioGRID) [PMID 35271311]; H4C1 (BioGRID) [PMID 30804502]; H4C11 (BioGRID) [PMID 30804502]; H4C12 (BioGRID) [PMID 30804502]; H4C13 (BioGRID) [PMID 30804502]; H4C14 (BioGRID) [PMID 30804502]; H4C15 (BioGRID) [PMID 30804502]; H4C16 (BioGRID) [PMID 30804502]; H4C2 (BioGRID) [PMID 30804502]; H4C3 (BioGRID) [PMID 30804502].
POLR2B interacts with H4C4 (BioGRID) [PMID 30804502]; H4C5 (BioGRID) [PMID 30804502]; H4C6 (BioGRID) [PMID 30804502]; H4C8 (BioGRID) [PMID 30804502]; H4C9 (BioGRID) [PMID 30804502]; HAX1 (BioGRID) [PMID 32877691]; HDAC11 (IntAct/BioGRID) [PMID 23752268]; HECW2 (BioGRID) [PMID 24163370]; HIF1A (BioGRID) [PMID 27320910]; HIF1AN (IntAct/BioGRID) [PMID 26972000]; HMGB1 (IntAct/BioGRID) [PMID 29721183]; HMGN5 (BioGRID) [PMID 35271311]; HNRNPD (BioGRID) [PMID 26318153]; HNRNPK (HPRD) [PMID 16055720]; HNRNPL (HPRD) [PMID 16055720]; HNRNPU (HPRD) [PMID 16055720]; HSPA8 (IntAct/BioGRID) [PMID 29568061]; IFI16 (BioGRID) [PMID 25693804]; IKBKG (IntAct/BioGRID) [PMID 20211142]; ILK (IntAct/BioGRID) [PMID 23455922]; INIP (BioGRID) [PMID 35271311]; INO80B (BioGRID) [PMID 28561026]; INS (BioGRID) [PMID 32457219]; INTS1 (DIP/BioGRID) [PMID 18562274, 20133760, 35271311]; INTS10 (DIP/BioGRID) [PMID 16239144, 18562274, 35271311].
POLR2B interacts with INTS11 (BioGRID) [PMID 35271311]; INTS12 (DIP/BioGRID) [PMID 18562274, 35271311]; INTS14 (BioGRID) [PMID 35271311]; INTS15 (BioGRID) [PMID 35271311]; INTS2 (DIP/BioGRID) [PMID 18562274, 35271311]; INTS3 (BioGRID) [PMID 20133760, 35271311, 35831314]; INTS4 (BioGRID) [PMID 35271311]; INTS5 (BioGRID) [PMID 20133760]; INTS6 (DIP/BioGRID) [PMID 18562274, 20133760, 34004147, 35271311]; INTS6L (BioGRID) [PMID 35271311]; INTS7 (BioGRID) [PMID 35271311]; INTS8 (BioGRID) [PMID 35271311]; INTS9 (BioGRID) [PMID 35271311]; IRAK1 (IntAct/BioGRID) [PMID 32707033]; IRF7 (IntAct/BioGRID) [PMID 30833792]; ITCH (BioGRID/HPRD) [PMID 16055720]; ITFG1 (BioGRID) [PMID 25437307]; KBTBD4 (BioGRID) [PMID 35379950]; KDM1A (BioGRID) [PMID 17643375]; KGD4 (BioGRID) [PMID 35271311]; KIF14 (BioGRID) [PMID 31586073]; KPNA3 (BioGRID) [PMID 35271311]; KPNA4 (BioGRID) [PMID 35271311]; LIMK1 (IntAct/BioGRID) [PMID 32707033]; LIN28A (IntAct) [PMID 34816099].
POLR2B interacts with LMBR1L (BioGRID) [PMID 31073040]; LMO2 (IntAct/BioGRID) [PMID 28514442, 33961781]; LRRK2 (IntAct) [PMID 31046837]; LZTR1 (IntAct/BioGRID) [PMID 20211142]; MACROH2A1 (BioGRID) [PMID 28242625]; MAGEA11 (BioGRID) [PMID 31980388]; MAGI2 (IntAct) [PMID 17353931]; MAP2K3 (IntAct/BioGRID) [PMID 31980649]; MAP3K14 (IntAct/BioGRID) [PMID 30833792]; MAP4K1 (IntAct/BioGRID) [PMID 32707033]; MAPK4 (IntAct/BioGRID) [PMID 32707033]; MAPK6 (IntAct/BioGRID) [PMID 26972000]; MAPT (IntAct) [PMID 26269332]; MDC1 (BioGRID) [PMID 22990118]; MED1 (BioGRID) [PMID 24981860]; MED10 (IntAct/BioGRID) [PMID 15175163, 24981860, 33707221, 35271311]; MED11 (IntAct/BioGRID) [PMID 24981860, 33707221, 35271311]; MED12 (BioGRID) [PMID 24981860]; MED13 (BioGRID) [PMID 24981860]; MED13L (BioGRID) [PMID 24981860]; MED14 (IntAct/BioGRID) [PMID 24981860, 33707221, 35271311]; MED15 (IntAct) [PMID 33707221]; MED16 (IntAct/BioGRID) [PMID 33707221, 35271311]; MED17 (IntAct/DIP/BioGRID) [PMID 18562274, 24981860, 33707221, 35271311]; MED18 (IntAct/BioGRID) [PMID 24981860, 33707221].
POLR2B interacts with MED19 (IntAct/BioGRID) [PMID 15175163, 21729782, 24981860, 33707221, 35271311]; MED20 (IntAct/BioGRID) [PMID 24981860, 33707221]; MED21 (IntAct/BioGRID) [PMID 24981860, 33707221, 35271311]; MED22 (IntAct/BioGRID) [PMID 24981860, 33707221]; MED23 (IntAct) [PMID 33707221]; MED24 (IntAct/BioGRID) [PMID 33707221, 35271311]; MED25 (IntAct) [PMID 33707221]; MED26 (IntAct/BioGRID) [PMID 15175163, 21729782, 24981860]; MED27 (IntAct/DIP/BioGRID) [PMID 18562274, 24981860, 33707221, 35271311]; MED28 (IntAct/BioGRID) [PMID 15175163, 20133760, 24981860, 33707221, 35271311]; MED29 (IntAct/BioGRID) [PMID 15175163, 33707221, 35271311]; MED30 (IntAct/BioGRID) [PMID 24981860, 33707221]; MED31 (IntAct/BioGRID) [PMID 24981860, 33707221, 35271311]; MED4 (IntAct/BioGRID) [PMID 24981860, 25281560, 33707221, 35271311]; MED6 (IntAct/BioGRID) [PMID 24981860, 33707221, 35271311]; MED7 (IntAct/BioGRID) [PMID 24981860, 33707221]; MED8 (IntAct/BioGRID) [PMID 24981860, 33707221, 35271311]; MED9 (IntAct/BioGRID) [PMID 15175163, 24981860, 27684187, 33707221, 35271311]; MEN1 (BioGRID/HPRD) [PMID 14992727]; METTL3 (BioGRID) [PMID 35271311]; MINDY4 (BioGRID) [PMID 29795372]; MNAT1 (IntAct) [PMID 33707221]; MOB3C (BioGRID) [PMID 37536630]; MYC (IntAct/BioGRID) [PMID 17314511, 17353931, 29467282]; MYCN (BioGRID) [PMID 35013218].
POLR2B interacts with MYLK2 (IntAct/BioGRID) [PMID 32707033]; MYZAP (BioGRID/HPRD) [PMID 16055720, 24981860, 26186194, 28514442, 33961781, 35271311]; NABP2 (BioGRID) [PMID 35271311]; NBEAL2 (IntAct) [PMID 29187380]; NCBP1 (BioGRID) [PMID 35271311]; NCBP2 (BioGRID) [PMID 29395067]; NCL (BioGRID) [PMID 27049334]; NEDD4 (BioGRID/HPRD) [PMID 16055720]; NELFA (IntAct/DIP/BioGRID) [PMID 18562274, 26496610, 35271311]; NELFB (DIP/BioGRID) [PMID 18562274, 35271311]; NELFCD (DIP/BioGRID) [PMID 18562274, 35271311]; NELFE (DIP/BioGRID) [PMID 18562274, 35271311]; NEURL4 (IntAct) [PMID 29426014]; NFKBIA (BioGRID) [PMID 32912968]; NKX3-1 (IntAct/DIP) [PMID 27339988]; NR2C2 (BioGRID) [PMID 30463901]; NR3C1 (DIP) [PMID 27339988]; NRBP2 (IntAct/BioGRID) [PMID 32707033]; NTRK1 (BioGRID) [PMID 25921289]; NUDT21 (HPRD) [PMID 16055720]; NUMA1 (BioGRID) [PMID 35271311]; OBSL1 (BioGRID) [PMID 24711643]; OTUD5 (BioGRID) [PMID 30508113]; P2RY6 (IntAct/BioGRID) [PMID 30833792]; PAK1 (IntAct/BioGRID) [PMID 31980649].
POLR2B interacts with PALM3 (BioGRID) [PMID 35271311]; PCNA (DIP) [PMID 18562274]; PDK4 (IntAct/BioGRID) [PMID 32707033]; PDRG1 (BioGRID) [PMID 24981860, 35271311]; PFDN2 (BioGRID) [PMID 35271311]; PFDN6 (BioGRID) [PMID 35271311]; PHB1 (BioGRID) [PMID 27025967]; PHRF1 (BioGRID) [PMID 32460013]; PIDD1 (BioGRID) [PMID 21415862]; PIH1D1 (IntAct/BioGRID) [PMID 24981860, 28514442, 28515276, 33961781, 35271311]; PKN3 (IntAct/BioGRID) [PMID 32707033]; PLEKHA4 (BioGRID) [PMID 31091453]; POLE (BioGRID) [PMID 27235625]; POLR1A (BioGRID) [PMID 24981860, 26344197]; POLR1B (BioGRID) [PMID 24981860, 26344197]; POLR1C (BioGRID) [PMID 24981860]; POLR1D (BioGRID) [PMID 24981860]; POLR1E (BioGRID) [PMID 24981860]; POLR1G (BioGRID) [PMID 24981860]; POLR1H (BioGRID) [PMID 24981860]; POLR2A (IntAct/DIP/BioGRID/HPRD) [PMID 10725406, 16055720, 18562274, 19240132, 22939629, 24981860 and 6 more]; POLR2C (BIND/IntAct/DIP/BioGRID/HPRD) [PMID 9201987, 10725406, 15282305, 16055720, 18562274, 22939629 and 7 more]; POLR2D (BIND/IntAct/DIP/BioGRID/HPRD) [PMID 10567706, 10725406, 18562274, 22939629, 24981860, 26344197 and 5 more]; POLR2E (IntAct/DIP/BioGRID/HPRD) [PMID 9201987, 10725406, 16055720, 18562274, 22939629, 24981860 and 5 more]; POLR2F (IntAct/DIP/BioGRID/HPRD) [PMID 10725406, 24981860, 26344197, 26496610, 27193682, 33707221 and 2 more].
POLR2B interacts with POLR2G (IntAct/DIP/BioGRID/HPRD) [PMID 10725406, 17643375, 18562274, 24981860, 26186194, 26496610 and 6 more]; POLR2H (BIND/IntAct/DIP/BioGRID/HPRD) [PMID 9201987, 10567706, 10725406, 17643375, 18562274, 24981860 and 5 more]; POLR2I (IntAct/DIP/BioGRID/HPRD) [PMID 10725406, 18562274, 22939629, 24981860, 26344197, 27193682 and 2 more]; POLR2J (IntAct/DIP/BioGRID/HPRD) [PMID 10725406, 15282305, 17643375, 18562274, 24981860, 26344197 and 4 more]; POLR2K (IntAct/DIP/BioGRID/HPRD) [PMID 9201987, 10725406, 24981860, 26344197, 27193682, 33707221 and 2 more]; POLR2L (BIND/IntAct/DIP/BioGRID/HPRD) [PMID 9201987, 10725406, 24981860, 26344197, 27193682, 33707221 and 2 more]; POLR2M (IntAct/BioGRID/HPRD) [PMID 16055720, 24981860, 26186194, 28514442, 33961781]; POLR3A (BioGRID/HPRD) [PMID 16055720, 24981860, 26344197]; POLR3B (BioGRID) [PMID 24981860]; POLR3D (BioGRID) [PMID 24981860]; POLR3E (BioGRID) [PMID 24981860]; POLR3F (BioGRID) [PMID 22939629]; POLR3H (BioGRID) [PMID 24981860]; PPP1CC (BioGRID) [PMID 30344098]; PPP2CA (BioGRID) [PMID 35271311]; PPP2R1A (BioGRID) [PMID 35271311]; PRKACB (BioGRID) [PMID 34244791]; PRKAG3 (IntAct/BioGRID) [PMID 32707033]; PRKN (BioGRID) [PMID 35256949, 35509820]; PRMT5 (DIP/BioGRID) [PMID 18562274, 35831314]; PRPF8 (HPRD) [PMID 16055720]; PSMA5 (BioGRID) [PMID 34831298]; PSMB9 (BioGRID) [PMID 16957778]; PSMD14 (BioGRID) [PMID 35530310]; PTEN (BioGRID) [PMID 31685992].
POLR2B interacts with PTGES3 (BioGRID) [PMID 35271311]; RABEP2 (BioGRID) [PMID 22863883]; RAD51 (DIP) [PMID 18562274]; RAF1 (IntAct/BioGRID) [PMID 31980649, 32707033]; RAPGEF2 (HPRD) [PMID 16055720]; RBBP5 (BioGRID) [PMID 35831314]; RBM39 (BioGRID) [PMID 28302793, 35271311]; RBX1 (BioGRID) [PMID 30349055]; RECQL4 (BioGRID) [PMID 29229926]; RECQL5 (IntAct/DIP/BioGRID) [PMID 18562274, 19270065, 24981860, 32900933]; REEP5 (BioGRID) [PMID 35831314]; RIPK4 (IntAct/BioGRID) [PMID 26972000]; RMC1 (IntAct/BioGRID) [PMID 33144569]; RMND5A (BioGRID) [PMID 29911972]; RNF2 (DIP/BioGRID) [PMID 24457600, 27339988]; RNF43 (BioGRID) [PMID 35676246]; RNGTT (IntAct/BioGRID) [PMID 27432908, 27880917, 29395067]; RPAP1 (BioGRID/HPRD) [PMID 15282305, 17643375, 32985767, 35271311]; RPAP2 (IntAct/BioGRID/HPRD) [PMID 16055720, 17643375, 24981860, 35271311]; RPAP3 (BioGRID/HPRD) [PMID 16055720, 17643375, 24981860, 28561026, 35271311]; RPRD1A (IntAct/BioGRID) [PMID 24981860, 35271311]; RPRD1B (IntAct/BioGRID) [PMID 24981860, 26186194, 28514442, 33961781, 35271311]; RPRD2 (BioGRID) [PMID 24981860]; RPS3A (HPRD) [PMID 16055720]; RPS5 (BioGRID) [PMID 26344197].
POLR2B interacts with RUVBL1 (BioGRID) [PMID 28561026, 35271311]; RUVBL2 (BioGRID) [PMID 17643375, 28561026, 35271311]; SAFB2 (BioGRID) [PMID 35831314]; SCAF1 (BioGRID) [PMID 24981860]; SCAF4 (BioGRID) [PMID 24981860]; SCAI (BioGRID) [PMID 28700933]; SEM1 (BioGRID) [PMID 16239144, 35271311]; SENP5 (DIP) [PMID 27339988]; SIRT6 (BioGRID) [PMID 34244565]; SKA3 (BioGRID) [PMID 33106477]; SLTM (BioGRID) [PMID 35831314]; SMARCC1 (HPRD) [PMID 16055720]; SMURF1 (BioGRID) [PMID 34662580]; SNAI1 (BioGRID) [PMID 29331416]; SNAR-B2 (BioGRID) [PMID 23416138]; SNIP1 (BioGRID) [PMID 30404004]; SNRNP200 (BioGRID) [PMID 35831314]; SNRPA (BioGRID) [PMID 35271311]; SNRPB (BioGRID) [PMID 35271311]; SNRPC (BioGRID) [PMID 35271311]; SNRPF (BioGRID) [PMID 35271311]; SPDL1 (BioGRID) [PMID 30258100]; SQSTM1 (BioGRID) [PMID 33545068]; SRC (BioGRID) [PMID 16957778]; SRSF7 (HPRD) [PMID 16055720].
POLR2B interacts with SSRP1 (BioGRID) [PMID 35271311]; STAU1 (BioGRID) [PMID 30948266]; STIP1 (BioGRID) [PMID 33239621]; STK32C (IntAct/BioGRID) [PMID 32707033]; SUB1 (BioGRID) [PMID 10024883]; SUPT5H (IntAct/DIP/BioGRID) [PMID 18562274, 26344197, 26496610, 29395067, 35271311]; SUPT6H (DIP/BioGRID) [PMID 18562274, 35271311]; SUZ12 (BioGRID) [PMID 24457600]; SYDE2 (IntAct/BioGRID) [PMID 32203420]; TADA2A (BioGRID) [PMID 20508642]; TANGO6 (BioGRID) [PMID 35271311]; TBP (IntAct/DIP/BioGRID) [PMID 27193682, 33707221, 35271311]; TCEA1 (IntAct/DIP/BioGRID) [PMID 17643375, 18562274, 27193682]; TESK2 (IntAct/BioGRID) [PMID 32707033]; TET3 (IntAct) [PMID 23353889]; THRAP3 (HPRD) [PMID 16055720]; TIPARP (BioGRID) [PMID 35439318]; TNIP2 (BioGRID) [PMID 27609421]; TOP1 (DIP/BioGRID) [PMID 27339988, 35271311]; TP53 (BioGRID) [PMID 32807901]; TRIM25 (BioGRID) [PMID 29117863]; TRIM28 (BioGRID) [PMID 29955894]; TRIM52 (BioGRID) [PMID 33961781]; TRIM67 (BioGRID) [PMID 36215168]; TSSK6 (IntAct/BioGRID) [PMID 32707033].
POLR2B interacts with TUBA4A (BioGRID) [PMID 22939629, 26344197]; TUBB (BioGRID) [PMID 26344197]; TUBB4B (BioGRID) [PMID 22939629, 26344197]; UFL1 (BioGRID) [PMID 32807901]; UNC93B1 (IntAct/BioGRID) [PMID 30833792]; URI1 (BioGRID/HPRD) [PMID 16055720, 24981860, 28561026, 35271311]; UVSSA (BioGRID) [PMID 32355176]; UXT (BioGRID) [PMID 24981860, 35271311]; VCP (BioGRID) [PMID 23383273]; VIRMA (BioGRID) [PMID 29507755]; WBP2 (HPRD) [PMID 16055720]; WDR5 (BioGRID) [PMID 35831314]; WDR76 (BioGRID) [PMID 31353912]; WDR77 (DIP/BioGRID) [PMID 18562274, 35831314]; WDR82 (BioGRID) [PMID 20516061]; WWOX (IntAct/BioGRID) [PMID 16055720, 24550385]; WWP1 (BioGRID) [PMID 33961781]; WWP2 (BioGRID) [PMID 31048545, 33961781]; XPO1 (BioGRID) [PMID 26673895]; XRN2 (BioGRID) [PMID 24778252]; YBX1 (HPRD) [PMID 16055720]; ZC3H13 (BioGRID) [PMID 20133760]; ZMYND8 (BioGRID) [PMID 26655721]; ZNF655 (DIP) [PMID 27339988]; ZNHIT2 (BioGRID) [PMID 28561026].
POLR2B interacts with ZRANB1 (BioGRID) [PMID 35944360]; ZSCAN1 (IntAct/BioGRID) [PMID 20211142]; ZUP1 (BioGRID) [PMID 29563501].
POLR2B is affected by magnesium(2+) (IntAct) [PMID 9852112, 14681455, 16769904, 30190596]; zinc(2+) (IntAct) [PMID 9852112, 14681455, 16769904, 30190596].
POLR2B is in a complex with ASH2L (CORUM) [PMID 14992727]; BRCA1 (CORUM) [PMID 9159119, 10725406]; CTDP1 (CORUM) [PMID 12560496, 15282305, 15670829]; DPY30 (CORUM) [PMID 14992727]; ERCC2 (CORUM) [PMID 9159119, 9305922]; ERCC3 (CORUM) [PMID 9159119, 9305922]; ERH (CORUM) [PMID 12560496, 15670829]; GTF2B (CORUM) [PMID 9159119, 9305922, 15282305]; GTF2E1 (CORUM) [PMID 9159119, 9305922]; GTF2E2 (CORUM) [PMID 9159119, 9305922]; GTF2F1 (CORUM) [PMID 9159119, 9305922, 12560496, 15282305, 15670829]; GTF2F2 (CORUM) [PMID 9159119, 9305922, 15282305]; GTF2H1 (CORUM) [PMID 9159119, 9305922]; GTF2H2 (CORUM) [PMID 9159119, 9305922]; GTF2H3 (CORUM) [PMID 9159119, 9305922]; GTF2H4 (CORUM) [PMID 9159119, 9305922]; INTS1 (CORUM) [PMID 16239144]; INTS10 (CORUM) [PMID 16239144]; INTS11 (CORUM) [PMID 16239144]; INTS12 (CORUM) [PMID 16239144]; INTS2 (CORUM) [PMID 16239144]; INTS3 (CORUM) [PMID 16239144]; INTS4 (CORUM) [PMID 16239144]; INTS5 (CORUM) [PMID 16239144]; INTS6 (CORUM) [PMID 16239144].
POLR2B is in a complex with INTS7 (CORUM) [PMID 16239144]; INTS8 (CORUM) [PMID 16239144]; INTS9 (CORUM) [PMID 16239144]; KMT2B (CORUM) [PMID 14992727]; MED21 (CORUM) [PMID 9159119]; MEN1 (CORUM) [PMID 14992727]; POLR2A (IntAct/CORUM) [PMID 9159119, 9305922, 9852112, 10725406, 14681455, 15282305 and 3 more]; POLR2C (IntAct/CORUM) [PMID 9159119, 9305922, 9852112, 10725406, 14681455, 15282305 and 2 more]; POLR2D (IntAct/CORUM) [PMID 9159119, 9305922, 9852112, 10725406, 14681455, 15282305 and 2 more]; POLR2E (IntAct/CORUM) [PMID 9159119, 9305922, 9852112, 10725406, 14681455, 15282305 and 2 more]; POLR2F (IntAct/CORUM) [PMID 9159119, 9305922, 9852112, 10725406, 14681455, 15282305 and 2 more]; POLR2G (IntAct/CORUM) [PMID 9159119, 9305922, 9852112, 10725406, 14681455, 15282305 and 2 more]; POLR2H (IntAct/CORUM) [PMID 9159119, 9305922, 9852112, 10725406, 14681455, 15282305 and 2 more]; POLR2I (IntAct/CORUM) [PMID 9159119, 9305922, 9852112, 10725406, 14681455, 15282305 and 2 more]; POLR2J (IntAct/CORUM) [PMID 9159119, 9305922, 9852112, 10725406, 14681455, 15282305 and 2 more]; POLR2K (IntAct/CORUM) [PMID 9159119, 9305922, 9852112, 10725406, 14681455, 15282305 and 2 more]; POLR2L (IntAct/CORUM) [PMID 9159119, 9305922, 9852112, 10725406, 14681455, 15282305 and 2 more]; POLR2M (IntAct) [PMID 14681455, 16769904, 30190596]; PRMT5 (CORUM) [PMID 12560496, 15670829]; RBBP5 (CORUM) [PMID 14992727]; RPAP1 (CORUM) [PMID 15282305]; STK38 (CORUM) [PMID 12560496, 15670829]; TBP (CORUM) [PMID 9159119, 9305922]; WDR5 (CORUM) [PMID 14992727]; WDR77 (CORUM) [PMID 12560496, 15670829].